# Large bregma sutures

Organism: Homo sapiens
Source: Enrichr library DisGeNET
Set type: genes associated with a disease
Resource: https://www.disgenet.org

Genes (62):
- ACTB (actin beta)
- ACTG1 (actin gamma 1)
- ALDH18A1 (aldehyde dehydrogenase 18 family member A1)
- ALG1 (ALG1 chitobiosyldiphosphodolichol beta-mannosyltransferase)
- AMER1 (APC membrane recruitment protein 1)
- ATP7A (ATPase copper transporting alpha)
- BMPER (BMP binding endothelial regulator)
- CDKN1C (cyclin dependent kinase inhibitor 1C)
- CHST14 (carbohydrate sulfotransferase 14)
- COL1A1 (collagen type I alpha 1 chain)
- COL1A2 (collagen type I alpha 2 chain)
- DUOX2 (dual oxidase 2)
- DUOXA2 (dual oxidase maturation factor 2)
- FAM20C (FAM20C golgi associated secretory pathway kinase)
- FGFR2 (fibroblast growth factor receptor 2)
- FIG4 (FIG4 phosphoinositide 5-phosphatase)
- FLNA (filamin A)
- FOXE1 (forkhead box E1)
- GCDH (glutaryl-CoA dehydrogenase)
- GNPAT (glyceronephosphate O-acyltransferase)
- H19 (H19 imprinted maternally expressed transcript)
- H19-ICR
- HESX1 (HESX homeobox 1)
- HOXD13 (homeobox D13)
- HPGD (15-hydroxyprostaglandin dehydrogenase)
- HSD17B4 (hydroxysteroid 17-beta dehydrogenase 4)
- IGF2 (insulin like growth factor 2)
- INPPL1 (inositol polyphosphate phosphatase like 1)
- IYD (iodotyrosine deiodinase)
- KCNQ1 (potassium voltage-gated channel subfamily Q member 1)
- KCNQ1OT1 (KCNQ1 opposite strand/antisense transcript 1)
- LHX3 (LIM homeobox 3)
- LHX4 (LIM homeobox 4)
- LMNA (lamin A/C)
- MVK (mevalonate kinase)
- NKX2-1 (NK2 homeobox 1)
- NKX2-5 (NK2 homeobox 5)
- NSD1 (nuclear receptor binding SET domain protein 1)
- PAM16 (presequence translocase associated motor 16)
- PAX8 (paired box 8)
- PEX14 (peroxisomal biogenesis factor 14)
- PEX2 (peroxisomal biogenesis factor 2)
- PEX5 (peroxisomal biogenesis factor 5)
- PIGA (phosphatidylinositol glycan anchor biosynthesis class A)
- POU1F1 (POU class 1 homeobox 1)
- PROP1 (PROP paired-like homeobox 1)
- PTDSS1 (phosphatidylserine synthase 1)
- PYCR1 (pyrroline-5-carboxylate reductase 1)
- RBM10 (RNA binding motif protein 10)
- RECQL4 (RecQ like helicase 4)
- RUNX2 (RUNX family transcription factor 2)
- SEC23A (SEC23 homolog A, COPII component)
- SHPK (sedoheptulokinase)
- SLC26A4 (solute carrier family 26 member 4)
- SLC5A5 (solute carrier family 5 member 5)
- TG (thyroglobulin)
- THRA (thyroid hormone receptor alpha)
- THRB (thyroid hormone receptor beta)
- TPO (thyroid peroxidase)
- TSHB (thyroid stimulating hormone subunit beta)
- TSHR (thyroid stimulating hormone receptor)
- ZMPSTE24 (zinc metallopeptidase STE24)
